ZNF625 (zinc finger protein 625)
Homo sapiens, ChEA3, ARCHS4 co-expression library

Content: the 300 genes whose expression follows the factor's most closely across public RNA-seq samples

Co-expressed genes (300):
FXR2, SAR1AP3, DDX31, ELOCP22, RBMY2YP, RPL35P5, TMSB15A, MINK1, UPF1, ISY1-RAB43, U2AF2, ZNF738, PPP6R1, NUCB1, GANAB, SDF4, SKIDA1, PPP1R9B, APH1A, MOGS, ATXN7L3, HNRNPL, NOP9, RAB35, INPPL1,
TMSB15B, PRKCSH, ANAPC2, RAB5C, WDR1, ELOC, SEC61A1, BLTP2, GNB2, PRRC2A, SH3BP5L, TLN1, FLII, EHBP1L1, SZRD1, MSN, AKT1, SUPT6H, MYH9, FAM120A, TMEM259, DNM2, INTS1, P4HB, RAB1B,
FBRS, PCNX3, MGAT4B, EIF4G1, BAG6, RNFT2, ANXA11, HNRNPUL2-BSCL2, ARHGDIA, FZD3, SMIM26, ELOCP2, PRPF19, SUN2, RPLP1P13, CLUH, SBF1, SNRNP70, CIC, LASP1, ZBTB7B, NFE2L1, RPAIN, PBX2, KDM5C,
DYNLT2B, TAOK2, SEPTIN9, LRRC59, PNPLA6, PTMA, SMG5, GRK2, OGFR, ZNF891, ZBTB8A, MFN2, IMMP1L, DNAJC5, HIRA, NELFB, ZDHHC5, EIF4H, ARHGEF2, KHNYN, CSNK1G2, SART1, SBNO2, GRINA, CAPN1,
ZNF826P, ELF4, XAB2, HNRNPUL1, LENG8, CHMP4B, PTPA, UBTF, ANKRD52, CHPF2, TRAF7, PKN1, ZNF431, PIEZO1, ERF, ACIN1, TLE5, ARF3, DCAF15, IFT22, ATP1A1, KLF13, CAPNS1, ACADVL, TRIM25,
STAT6, RPS6KA4, CENPB, LAMP1, INF2, SRRM2, CLPTM1, FKBP3, ZNF850, ZNF793, CXADR, SLC4A2, SF1, CMTR1, EEF2, NEURL4, PSMD3, SCAF1, PLEKHM2, WNK3, MTA2, TAGLN2, NACC1, ANXA6, RPL36AP15,
CARM1, CSRP2, HELLS, F2RL3, MAPKAPK2, GJC1, PPP3R1, SMARCD2, TAP2, LRP10, ARAP1, CLCN7, REXO1, ACTR2, LRRC49, KLF16, RPL41, ERGIC1, SEC16A, SOX2, USP19, USP5, ZNF713, IGF2R, COXFA4,
SLC38A10, ACTN4, VARS1, OGDH, ESRRA, RER1, FAM221A, SNRPD1, ZNF865, PRKACA, TGOLN2, PLXNB2, PES1, TMEM266, MRPL42, NBEAL1, WDTC1, MARK2, HIKESHI, CATSPERB, SLC39A7, PTMAP8, MED15, RAVER1, DRAXIN,
NANOG, POM121, CERS2, IRAK1, STMN1, SUZ12P1, TPD52L2, OAZ1, SND1, JADE2, ZNF598, PKM, AKT1S1, BTBD2, MORF4L1, RPL36AP21, MTF2, PXN, RPL36AP43, BCL9L, TFE3, RPL23AP83, DIAPH1, YKT6, MPRIP,
CA14, SOX4, ADAM15, HDGF, ESYT2, NR6A1, DNAJC1, DVL1, ARFGAP1, EML3, ZC2HC1A, SCRIB, CSK, ZBTB8B, EIF1B, ZNF677, PTMAP3, GNB1, HDLBP, TBC1D9B, KNOP1, MEF2D, MAZ, RPL31, FRG1,
FAM227A, MAFK, ZC3H7B, MYO9B, FLNA, ZMIZ2, CCAR2, PACSIN2, CDC42BPB, DGCR2, TCERG1L, DBNL, DAZAP1, SNRPF, MVP, SDHAF4, IQGAP1, CORO1B, SALL4, SS18L2, SERF1B, CHD3, BEX3, PPP1R12C, SANBR,
PFKL, NOMO2, CANT1, ATXN2L, CENPK, TATDN2, PCDHA10, CCNB3P1, PITPNM1, GRK6, STRN4, INO80E, TMEM63B, FAM161A, LYRM4, RALY, RPN1, SOX11, EFHD2, IPO5P1, HDAC2, ZNF43, GLYR1, TBC1D2B, SUMO2
